Compound: betamethasone phosphate
Species: Homo sapiens
Database: Probes & Drugs

Targets (8):
- CHRM4 (cholinergic receptor muscarinic 4): cellular pActivity 5.35
- PIN1 (peptidylprolyl cis/trans isomerase, NIMA-interacting 1): biochemical pActivity 5.66
- ANXA1 (annexin A1): agonist
- CHRM1 (cholinergic receptor muscarinic 1): cellular pActivity 5.47
- NR3C1 (nuclear receptor subfamily 3 group C member 1): agonist; cellular pActivity 8.26; drug target
- HRH1 (histamine receptor H1): cellular pActivity 5.46
- CHRM3 (cholinergic receptor muscarinic 3): cellular pActivity 5.53
- CHRM5 (cholinergic receptor muscarinic 5): cellular pActivity 5.18
